Organism: Homo sapiens
Source: Harmonizome dataset GO Biological Process Annotations 2015
Set type: biological process

Genes (261):
ADA, ADAM8, ADK, ADORA2B, ADORA3, AIF1, AKT1, AP1G1, AP3B1, AP3D1, ATP11C, AXL, BAD, BCL10, BCL2, BCL6, BLM, BLOC1S3, BLOC1S6, BST1, BTK, BTLA, CAPN3, CARD11, CARMIL2,
CAV1, CCL19, CCL2, CCL21, CCL5, CCN2, CCR2, CCR7, CD1D, CD2, CD226, CD24, CD247, CD27, CD274, CD276, CD28, CD38, CD3D, CD3E, CD3G, CD4, CD40, CD46, CD47,
CD5, CD55, CD59, CD74, CD80, CD81, CD83, CD86, CDC42, CDKN1A, CHRNB2, CLCF1, CORO1A, CRHR1, CSK, CTLA4, DHPS, DMTN, DNAJA3, DPP4, EBI3, EFNB1, EGR3, EXOSC3, F2RL1,
FADD, FCER1A, FCER1G, FGF10, FGR, FLT3LG, FOXP3, FYN, GAB2, GAS6, GATA3, GLI2, GLI3, GPAM, GPR183, GRAP2, GRB2, HES1, HHLA2, HLA-DMB, HLA-DPA1, HLA-DPB1, HLA-DQA2, HLA-DQB1, HLA-DQB2,
HLA-DRA, HLA-DRB1, HLA-DRB3, HLA-DRB4, HLA-DRB5, HLA-E, HLA-G, HLX, HPS1, HSPD1, HSPH1, ICOS, IFNG, IGF1, IGF2, IGFBP2, IHH, IKZF1, IL12A, IL12B, IL12RB1, IL13, IL13RA1, IL15, IL18,
IL1B, IL2, IL21, IL23A, IL23R, IL2RA, IL33, IL33R, IL36B, IL36R, IL4, IL4R, IL5, IL6, IL6ST, IL7, IL7R, IRS2, ITGAL, ITPKB, JAK2, JAK3, LAMP1, LBP, LCK,
LEP, LGALS1, LGALS8, LILRB1, LYN, LYST, MALT1, MAP3K14, MAP3K7, MAP3K8, MAPKAP1, MEF2C, MIF, MLST8, MS4A2, MTOR, MYB, NCK1, NCK2, NCKAP1L, NECTIN2, NFATC2, NKAP, NOD2, NSD2,
PAK1, PAK2, PAK3, PAXIP1, PCID2, PDCD1, PDCD1LG2, PDPK1, PDPN, PELI1, PIK3CA, PIK3R1, PLEK, PNP, PPP2R3C, PRDM1, PRKCQ, PRKCZ, PTPN11, PTPN6, PTPRC, PTPRJ, PYCARD, RAC1, RARA,
RICTOR, RIPK2, RPS6KA1, SART1, SASH3, SELP, SHH, SIRPG, SNX4, SOCS5, SOX15, SPACA3, SPTA1, SRC, STAT5A, STAT5B, STAT6, STX4, SYK, TAC1, TACR1, TBX21, TESPA1, TGFB1, TGFBR2,
THBS1, THY1, TICAM1, TIRAP, TLR4, TMIGD2, TNFRSF13C, TNFRSF14, TNFRSF4, TNFSF11, TNFSF13, TNFSF13B, TNFSF14, TNFSF4, TNFSF9, TNIP2, TRAF2, TRAF6, VAMP7, VAMP8, VAV1, VAV3, VCAM1, VNN1, VTCN1,
WNT3A, WNT5A, XBP1, XCL1, YES1, ZAP70, ZBTB1, ZBTB16, ZNF335, ZP3, ZP4

Set: positive regulation of cell activation
Any process that activates or increases the frequency, rate or extent of activation. (Gene Ontology, GO_0050867)
Link: http://amigo.geneontology.org/amigo/term/GO:0050867
